CTCF_HCT116_hg19_3 (part 1 of 2)
Homo sapiens, Harmonizome dataset ENCODE Transcription Factor Binding Site Profiles

Set type: transcription factor binding site profile
Association: gene-transcription factor binding site profile associations by binding of transcription factor near transcription start site of gene in cell line
Measurement: transcription factor DNA-binding by ChIP-seq

Genes (6633):
A2ML1 AAA1 AAAS AADAT AAMDC AANAT AARS2 AASDHPPT AATF ABCA1 ABCA15P ABCA17P ABCA2 ABCA3 ABCA4 ABCB10 ABCB8 ABCC1 ABCC10 ABCC3 ABCC5 ABCD1 ABCD4 ABCE1 ABHD13
ABHD14A ABHD14A-ACY1 ABHD14B ABHD15 ABHD17C ABHD18 ABHD3 ABHD4 ABHD5 ABHD6 ABHD8 ABI1 ABITRAM ABLIM3 ABR ABT1 ABTB2 ABTB3 ACAA1 ACAD10 ACAD11 ACADVL ACAP3 ACAT1 ACBD3
ACBD4 ACBD5 ACBD6 ACBD7 ACCS ACER2 ACER3 ACHE ACIN1 ACKR3 ACOT1 ACOT11 ACOT13 ACOX1 ACOX2 ACP2 ACRV1 ACSF2 ACSL3 ACSL5 ACSM1 ACSS2 ACTA2 ACTB ACTL10
ACTL6A ACTL8 ACTL9 ACTN1 ACTR1A ACTR1B ACTR3C ACVR1 ACVR1C ACY1 ADAM11 ADAM12 ADAM15 ADAM17 ADAM22 ADAM9 ADAMTS10 ADAMTS14 ADAMTS16 ADAMTS17 ADAMTS7 ADAMTS9 ADAMTS9-AS2 ADAMTSL2 ADAMTSL4
ADAMTSL5 ADAP1 ADAP2 ADCK1 ADCK5 ADCY4 ADCY5 ADGRB2 ADGRE2 ADGRG3 ADGRG6 ADIPOR1 ADIRF ADISSP ADK ADM ADM5 ADNP ADORA1 ADORA2B ADPGK ADPRM ADPRS ADRA1B ADRA1D
ADRA2A ADRA2B ADRA2C ADRB2 ADRB3 ADRM1 ADSL ADSS1 ADSS2 AFDN AFDN-DT AFF1 AFG3L2 AFMID AFP AFTPH AGA AGAP1 AGAP11 AGAP2 AGAP3 AGBL1 AGBL2 AGBL3 AGBL5
AGFG1 AGO1 AGO2 AGPAT5 AGPS AGRN AGT AGTPBP1 AGTRAP AHCY AHCYL1 AHSA1 AHSA2P AHSG AIF1L AIFM2 AIG1 AIP AIPL1 AIRIM AJAP1 AJM1 AJUBA AK9 AKAP1
AKAP8L AKR1B1 AKR1B15 AKR7A2 AKR7A2P1 ALAD ALCAM ALDH16A1 ALDH1A2 ALDH1B1 ALDH3A2 ALDH5A1 ALDH7A1 ALDH9A1 ALG10 ALG10B ALG11 ALG13 ALG1L1P ALG3 ALG5 ALG8 ALG9 ALK ALKBH1
ALKBH2 ALKBH4 ALKBH5 ALKBH6 ALKBH8 ALMS1 ALOX12P2 ALOXE3 ALPL ALS2CL AMDHD1 AMDHD2 AMER1 AMFR AMIGO2 AMIGO3 AMPD3 AMPH AMZ1 ANAPC1 ANAPC10 ANAPC2 ANAPC4 ANGEL1 ANGPT1
ANGPT2 ANGPTL4 ANGPTL5 ANK3 ANKH ANKIB1 ANKK1 ANKLE1 ANKLE2 ANKMY1 ANKRD10 ANKRD11 ANKRD13B ANKRD13D ANKRD17 ANKRD18A ANKRD18DP ANKRD19P ANKRD2 ANKRD20A2P ANKRD20A3P ANKRD20A4P ANKRD20A5P ANKRD22 ANKRD28
ANKRD30BL ANKRD31 ANKRD33 ANKRD36 ANKRD36B ANKRD39 ANKRD46 ANKRD50 ANKRD52 ANKRD53 ANKRD6 ANKRD63 ANKRD9 ANKS6 ANO1 ANO5 ANO6 ANO8 ANO9 ANP32B ANP32E ANTKMT ANTXR1 ANXA11 ANXA2P2
ANXA2R ANXA3 ANXA4 ANXA5 ANXA6 ANXA7 AOC2 AP1AR AP1B1P1 AP1G2 AP1S1 AP1S3 AP2A2 AP3B1 AP3M1 AP3M2 AP3S1 AP4B1 AP4E1 AP5M1 AP5S1 APAF1 APBA1 APBA2 APBA3
APBB2 API5 APLF APLP2 APMAP APOA1 APOA5 APOB APOBEC1 APOBEC3B APOD APOE APOL2 APOL5 APOO APP APPL2 APRT AQP3 AQP6 AQP7 AQR ARAF ARAP1 ARAP2
ARB2A ARC ARF3 ARF5 ARFGAP2 ARFRP1 ARG2 ARHGAP10 ARHGAP11B ARHGAP12 ARHGAP19 ARHGAP19-SLIT1 ARHGAP22 ARHGAP26 ARHGAP27 ARHGAP40 ARHGAP42 ARHGAP5 ARHGAP5-AS1 ARHGDIA ARHGEF1 ARHGEF12 ARHGEF16 ARHGEF17 ARHGEF2
ARHGEF39 ARHGEF40 ARID1A ARID2 ARID4B ARID5A ARIH1 ARIH2 ARIH2OS ARK2N ARL15 ARL2 ARL2-SNX15 ARL3 ARL4A ARL5C ARL6IP1 ARL6IP6 ARL8B ARMC10 ARMC12 ARMC5 ARMC6 ARMCX5 ARMCX5-GPRASP2
ARMCX6 ARMH3 ARPC1A ARPC3 ARPC5 ARPC5L ARRB1 ARRB2 ARRDC3 ARSA ARSB ARSK ART1 ART4 ARTN ARV1 ARVCF ASAH1 ASAP1-IT1 ASAP2 ASAP3 ASB12 ASB6 ASB8 ASB9P1
ASCC2 ASF1A ASF1B ASGR1 ASIC1 ASNSD1 ASPHD1 ASTL ATAD1 ATAD2 ATAD2B ATCAY ATF1 ATF4 ATF7IP ATG101 ATG12 ATG13 ATG16L1 ATG16L2 ATG2A ATG3 ATL1 ATL2 ATL3
ATM ATMIN ATN1 ATOH7 ATOH8 ATOSA ATOSB ATOX1 ATP10D ATP12A ATP1B1 ATP1B3 ATP2A1 ATP2A2 ATP2B4 ATP2C2 ATP5F1D ATP5F1E ATP5MC2 ATP5MC3 ATP5ME ATP5MG ATP5MJ ATP5MK ATP6V0A1
ATP6V0A4 ATP6V0B ATP6V0C ATP6V0CP3 ATP6V0D1 ATP6V0E1 ATP6V0E2 ATP6V1A ATP6V1D ATP6V1F ATP6V1G1 ATP6V1G2 ATP7A ATP7B ATP8B2 ATP8B3 ATP9A ATRAID ATXN1 ATXN2L ATXN3 ATXN7L1 ATXN7L3 ATXN7L3B AUNIP
AURKAIP1 AVIL AVPI1 AVPR1A AVPR1B AXIN1 AXIN2 AZGP1P1 AZI2 AZIN1 B2M B3GALNT2 B3GALT4 B3GALT5 B3GALT6 B3GAT2 B3GLCT B3GNT2 B3GNT7 B4GALNT1 B4GALT3 B4GALT4 B4GALT6 B4GALT7 BACC1
BACE1 BACE2 BACH2 BAD BAG1 BAG3 BAHD1 BAIAP2L1 BAK1 BAMBI BANF1 BANK1 BANP BARX2 BASP1 BASP1-AS1 BATF2 BATF3 BAZ1B BAZ2A BBIP1 BBS10 BBS12 BBS4 BBS5
BBS9 BCAM BCAP29 BCAP31 BCAR3 BCAS4 BCAT2 BCL11A BCL11B BCL2L1 BCL2L11 BCL2L12 BCL2L13 BCL2L14 BCL6B BCL7C BCLAF1 BCO2 BCOR BCR BCRP2 BCS1L BDH2 BDP1 BECN1
BEND3 BEND6 BEST4 BEX5 BHLHE40 BHLHE41 BHMT BICD1 BICD2 BICDL1 BICDL2 BICDL3P BICRA BICRAL BIK BIN1 BIRC2 BIRC3 BIRC7 BIVM BLID BLM BLOC1S1 BLOC1S1-RDH5 BLOC1S3
BLOC1S5 BLOC1S5-TXNDC5 BLTP2 BLVRB BMF BMP1 BMP4 BMPR1A BNIP1 BNIP2 BNIP3L BOD1 BOD1L1 BOLA3 BOLA3-DT BOLL BORCS5 BPGM BPI BPIFA2 BPNT1 BPTF BRAF BRAP BRAT1
BRD3OS BRD7 BRD8 BRF2 BRI3BP BRMS1L BRPF1 BRPF3 BRS3 BRSK2 BRWD1 BRWD1-AS1 BRWD3 BTBD1 BTBD10 BTBD16 BTBD17 BTBD18 BTBD7 BTBD8 BTC BTD BTF3 BTG1 BTN2A3P
BUB3 BYSL BZW1 C10orf90 C10orf95 C11orf16 C11orf24 C11orf52 C11orf86 C12orf42 C12orf56 C12orf57 C12orf71 C14orf119 C14orf132 C15orf40 C16orf86 C16orf95 C17orf100 C17orf75 C18orf54 C19orf12 C19orf25 C1GALT1 C1orf115
C1orf174 C1orf210 C1orf220 C1orf35 C1orf50 C1orf52 C1orf54 C1orf56 C1QB C1QBP C1QC C1QL4 C1QTNF1 C1R C1RL C1RL-AS1 C20orf141 C20orf203 C20orf96 C21orf58 C22orf31 C2CD3 C2CD4A C2CD4D C2CD5
C2orf42 C2orf66 C2orf81 C3orf18 C3orf36 C3orf49 C3orf52 C3orf80 C4orf46 C5orf15 C6orf132 C6orf141 C6orf89 C8G C8orf33 C8orf58 C8orf82 C9orf163 C9orf40 C9orf78 CA1 CA11 CA13 CA14 CA2
CAAP1 CAB39 CAB39L CABCOCO1 CABLES2 CABP1 CACFD1 CACHD1 CACNA1H CACNA1S CACNB3 CACNG7 CACYBP CAD CADPS CADPS2 CAGE1 CALB1 CALB2 CALCB CALCOCO2 CALCR CALHM2 CALHM5 CALM2
CALR CAMK1D CAMK2D CAMK4 CAMKK2 CAMLG CAMTA2 CAP1 CAPN1 CAPN10 CAPN5 CAPN7 CAPNS1 CAPRIN2 CAPSL CAPZA2 CARD8 CARD8-AS1 CARD9 CARHSP1 CARINH CARM1 CARMIL1 CARMIL2 CARMIL3
CARNMT1 CARS1 CASC2 CASK CASKIN1 CASKIN2 CASP10 CASP2 CASP6 CASP7 CASP8 CASP9 CASTOR1 CASTOR3P CATIP CATSPER4 CATSPERD CATSPERG CATSPERZ CAV1 CBFB CBL CBLC CBLL1 CBR4
CBX2 CBX3 CBX4 CBX6 CBY2 CBY3 CC2D1B CC2D2B CCBE1 CCDC102A CCDC107 CCDC110 CCDC117 CCDC124 CCDC127 CCDC137 CCDC142 CCDC144A CCDC144BP CCDC144CP CCDC148 CCDC149 CCDC150 CCDC159 CCDC163
CCDC171 CCDC175 CCDC18 CCDC184 CCDC38 CCDC39 CCDC42 CCDC43 CCDC59 CCDC6 CCDC63 CCDC66 CCDC69 CCDC7 CCDC71L CCDC73 CCDC80 CCDC83 CCDC85A CCDC85B CCDC87 CCDC88A CCDC88C CCDC90B CCDC92
CCDC93 CCDC97 CCDC9B CCER1 CCL1 CCL13 CCL16 CCL27 CCL8 CCN1 CCN2 CCN3 CCNA2 CCNB2 CCNDBP1 CCNE2 CCNF CCNG1 CCNH CCNI2 CCNJ CCNK CCNL1 CCNL2 CCNP
CCNT1 CCNT2 CCP110 CCPG1 CCR1 CCR10 CCR5 CCS CCT2 CCT3 CCT7 CCZ1 CCZ1B CD14 CD160 CD163 CD164 CD1B CD209 CD22 CD24 CD274 CD276 CD2BP2 CD300A
CD300LB CD300LG CD55 CD58 CD59 CD6 CD80 CD81 CD82 CD83 CD8A CD9 CDADC1 CDAN1 CDC14A CDC16 CDC20 CDC20B CDC25B CDC26 CDC27 CDC34 CDC37 CDC37L1 CDC40
CDC42BPA CDC42BPB CDC42BPG CDC42EP1 CDC42EP2 CDC42EP4 CDC42SE1 CDC42SE2 CDC7 CDC73 CDCA3 CDCA4 CDCA8 CDH1 CDH15 CDH22 CDH23 CDH24 CDIN1 CDIPT CDK11A CDK11B CDK13 CDK14 CDK17
CDK18 CDK20 CDK2AP1 CDK3 CDK5RAP1 CDK5RAP3 CDK8 CDK9 CDKL4 CDKN1C CDKN2A CDKN2A-AS1 CDKN2B CDKN2B-AS1 CDKN2C CDKN2D CDKN3 CDON CDPF1 CDR2L CDRT15P3 CDRT7 CDS2 CDV3 CDX1
CDX2 CEACAM1 CEACAM3 CEACAM5 CEACAM6 CEACAM8 CEBPA CEBPB CEBPD CEBPE CEBPZ CECR3 CEL CELF1 CELF3 CELF5 CELSR1 CELSR3 CEMIP CEMIP2 CEMP1 CENATAC CEND1 CENPA CENPB
CENPF CENPH CENPL CENPM CENPN CENPO CENPS CENPS-CORT CENPV CEP104 CEP120 CEP126 CEP135 CEP152 CEP162 CEP20 CEP43 CEP57 CEP70 CEP85 CEP95 CERCAM CERK CERKL CERS1
CERS5 CES3 CES4A CETN4P CFAP157 CFAP161 CFAP184 CFAP20 CFAP210 CFAP251 CFAP276 CFAP299 CFAP410 CFAP418 CFAP52 CFAP58 CFAP68 CFAP69 CFAP73 CFAP77 CFD CFL1 CFL1P1 CFL2 CFLAR
CFLAR-AS1 CFP CFTR CGB1 CGB2 CGB7 CGN CGRRF1 CHAC2 CHAF1A CHCHD10 CHCHD4 CHCHD5 CHCHD6 CHCT1 CHD1L CHD2 CHD5 CHD9 CHDH CHEK1 CHEK2 CHLSN CHMP4A CHMP4C
CHMP5 CHMP6 CHN1 CHP1 CHPT1 CHRAC1 CHRM1 CHRM4 CHRNA5 CHRNA7 CHRNB1 CHRND CHRNE CHST11 CHST13 CHST15 CHST2 CHST7 CHSY1 CHUK CIAO1 CIAO2A CIAO3 CIART CIB1
CIB2 CIDECP1 CILK1 CILP CIMIP2C CIMIP5 CIP2A CIROZ CISD3 CISH CITED2 CITED4 CIZ1 CKB CKLF CKLF-CMTM1 CLCF1 CLCN2 CLCN3 CLDN1 CLDN2 CLDN23 CLDN4 CLDN6 CLDN7
CLDN9 CLEC11A CLEC12B CLGN CLIC4 CLIC6 CLIP1 CLMB CLN3 CLOCK CLPB CLPSL2 CLSPN CLTA CLTB CLU CLUL1 CLYBL CMC1 CMIP CMKLR1 CMPK1 CMPK2 CMSS1 CMTM3
CMTM4 CMTM8 CNDP2 CNEP1R1 CNIH1 CNKSR1 CNN3 CNNM2 CNNM3 CNNM4 CNOT10 CNOT11 CNOT12 CNOT3 CNOT6L CNOT8 CNPPD1 CNPY1 CNPY2 CNTFR CNTNAP1 CNTNAP5 COBL COBLL1 COCH
COG1 COG2 COG3 COG8 COIL COL12A1 COL13A1 COL14A1 COL16A1 COL18A1 COL1A1 COL1A2 COL20A1 COL21A1 COL22A1 COL26A1 COL27A1 COL5A2 COL6A2 COL6A4P1 COL8A2 COL9A2 COMMD2 COMMD5 COMMD6
COMMD7 COMMD8 COMTD1 COP1 COPS4 COPS5 COPS7B COPS8 COPZ1 COQ10A COQ10B COQ2 COQ5 COQ6 COQ8B CORIN CORO1C CORO2A CORO2B COTL1 COX11 COX14 COX15 COX20 COX6A1
COX6C COX7A2L COX7B COX8C COXFA4L2 COXFA4L3 CPA1 CPE CPEB3 CPED1 CPLANE1 CPLANE2 CPN2 CPNE2 CPNE3 CPNE4 CPNE5 CPNE7 CPNE8 CPS1-IT1 CPSF1 CPSF7 CPT1C CPVL CPZ
CR2 CRABP2 CRACDL CRACR2A CRAT CRB2 CRBN CRCP CREB3 CREB3L2 CREB3L4 CREB5 CREBRF CREBZF CREG2 CRELD1 CREM CRH CRIM1 CRIP1 CRIPT CRISPLD2 CRK CRKL CRLF3
CRPPA CRY1 CRY2 CRYBB2P1 CRYBG1 CRYM CRYZ CSDE1 CSF2 CSF3 CSH2 CSHL1 CSK CSMD3 CSNK1A1 CSNK1G1 CSNK2A2 CSPP1 CSRNP1 CSRP2 CST9 CSTF3 CT45A1 CT45A6 CT62
CTBP2 CTCF CTCFL CTDNEP1 CTDSPL2 CTHRC1 CTIF CTNNA1 CTNNA3 CTNNBL1 CTPS1 CTR9 CTRL CTSA CTSL CTSO CTTNBP2 CTTNBP2NL CTU1 CTXN1 CUL5 CUL7 CUTA CUTC CUX1
CUX2 CWC27 CWF19L2 CXADR CXCL1 CXCL12 CXCL2 CXCL3 CXCR1 CXCR3 CXCR4 CXCR5 CXorf58 CXorf66 CXXC1 CYB561 CYB561D1 CYB561D2 CYB5A CYB5D1 CYB5R1 CYB5R4 CYBRD1 CYC1 CYP17A1
CYP1B1 CYP20A1 CYP26A1 CYP27B1 CYP2S1 CYP3A7 CYP46A1 CYP4F11 CYP4V2 CYP51A1 CYREN CYRIB CYS1 CYTH1 CYTH3 CYTL1 D2HGDH DAAM1 DAB1 DAB2 DACT3 DAD1 DAGLA DAGLB DALRD3
DAPK1 DAPK2 DAPK3 DARS2 DAZAP1 DAZAP2 DBF4 DBIL5P DBNDD1 DBP DCAF12 DCAF15 DCAF17 DCAF5 DCLK3 DCLRE1A DCLRE1B DCTD DCTN1 DCTN2 DCTN6 DCTPP1 DCUN1D2 DCUN1D4 DCXR
DDAH1 DDAH2 DDHD1 DDIT4 DDOST DDX10 DDX11 DDX18 DDX19B DDX20 DDX21 DDX23 DDX3X DDX46 DDX47 DDX5 DDX50 DDX55 DDX6 DDX60 DEAF1 DECR1 DEDD DEF6 DEF8
DEFB121 DEFB123 DEFB132 DEK DENND1C DENND2C DENND3 DENND4B DENND6B DENR DEPDC1B DEPP1 DEPTOR DESI2 DET1 DFFB DGAT1 DGAT2 DGCR5 DGCR6 DGKA DGKD DGKH DHFR DHPS
DHRS13 DHRS4 DHRS4-AS1 DHRS4L1 DHRS7 DHTKD1 DHX29 DHX34 DHX35 DHX8 DHX9 DIAPH1 DIAPH2 DICER1 DICER1-AS1 DIO3 DIP2B DIPK1A DIPK2A DIRAS2 DIRC3 DIS3 DISP2 DISP3 DKK1
DKKL1 DLEU1 DLG4 DLG5 DLGAP3 DLK2 DLL4 DLX2 DLX3 DMAC2 DMAC2L DMC1 DMKN DMRT1 DMTN DMXL2 DNAAF1 DNAAF10 DNAAF2 DNAAF3 DNAAF9 DNAH7 DNAI4 DNAI7 DNAJA2
DNAJA4 DNAJB14 DNAJB2 DNAJB8-AS1 DNAJC11 DNAJC16 DNAJC22 DNAJC9 DNAJC9-AS1 DNAL4 DNASE1 DNASE1L3 DNER DNLZ DNM1 DNM1L DNM2 DNMBP DNMT3A DNPEP DNPH1 DOC2GP DOCK3 DOCK5 DOCK6
DOCK8 DOCK8-AS1 DOCK9 DOK2 DOP1A DPAGT1 DPEP3 DPH1 DPH7 DPP3 DPP8 DPP9 DPY19L1 DPYSL5 DRC12 DRC2 DRC8 DRD1 DRD3 DSC2 DSCR9 DSN1 DTD1 DTL DTWD2
DTX2 DTX4 DUSP1 DUSP10 DUSP11 DUSP12 DUSP13B DUSP14 DUSP16 DUSP18 DUSP2 DUSP23 DUSP28 DUSP4 DUSP5 DUSP6 DUSP7 DUSP9 DVL1 DYNC1I2 DYNC1LI2 DYNC2H1 DYNLL1 DYNLL2 DYNLT2
DYNLT4 DYRK2 DYRK3 DYSF DZIP1L DZIP3 E2F1 E2F2 E2F3 EAF1 EAPP EARS2 EBF2 ECD ECE2 ECEL1P2 ECHDC2 ECI1 ECSIT EDAR EDN1 EDN2 EEF1A2 EEF1AKMT2 EEF1D
EEF2 EEF2K EEIG2 EFCAB10 EFCAB11 EFHD1 EFL1 EFNA1 EFNA4 EFNB1 EFNB2 EFR3B EGFEM1P EGLN2 EGR1 EGR2 EGR3 EGR4 EHBP1L1 EHD1 EHD2 EHD3 EHD4 EI24 EID2
EID2B EIF1 EIF1AD EIF1B EIF2B4 EIF2B5 EIF2D EIF2S1 EIF2S3 EIF3A EIF3F EIF3G EIF3J EIF4E EIF4E2 EIF4EBP1 EIF4EBP2 EIF4EBP3 EIF5 EIF5B ELAC2 ELAPOR1 ELAPOR2 ELAVL3 ELF3
ELF5 ELFN1 ELFN2 ELK4 ELL ELL2 ELL3 ELMO3 ELMOD1 ELMOD2 ELN ELOA2 ELOF1 ELOVL4 ELOVL7 ELP1 ELP3 ELP5 ELP6 EMB EMC6 EMC9 EME2 EMID1 EML3
EML5 EML6 EMP2 EMSY ENC1 ENDOG ENKD1 ENOPH1 ENOSF1 ENOX1 ENPP1 ENTPD4 ENTPD6 ENTPD7 ENTREP2 EOGT EOLA2 EOMES EP300 EP400 EPAS1 EPB41L2 EPB41L4A EPB41L4A-AS1 EPB41L4B
EPB42 EPC1 EPDR1 EPGN EPHA1 EPHA10 EPHA2 EPHA4 EPHB1 EPHB2 EPHB3 EPHB4 EPHB6 EPHX1 EPHX4 EPM2A EPM2AIP1 EPN1 EPN3 EPOP EPOR EPPIN EPPIN-WFDC6 EPRS1 EPS8
EPS8L2 ERBB3 ERBIN ERCC4 ERCC5 ERGIC3 ERI2 ERICH5 ERICH6 ERLIN2 ERMARD ERMN ERMP1 ERO1A ERP27 ERP29 ESAM ESCO1 ESD ESPL1 ESPN ESR2 ESRP1 ESRP2 ESRRA
ESS2 ESYT1 ESYT2 ETFDH ETFRF1 ETS2 ETV1 ETV5 ETV7 EVA1C EVC EVC2 EVI5L EVPL EXD1 EXD3 EXO1 EXOC2 EXOC5 EXOC7 EXOC8 EXOG EXOSC2 EXOSC3 EXOSC6
EXOSC8 EXT2 EXTL3 EYA3 EZH1 F10 F11R F13B F2R F2RL1 F3 F5 FA2H FAABTP FAAH2 FAAP100 FABP5 FADS1 FADS3 FADS6 FAF1 FAF2 FAHD2A FAM107A FAM107B
FAM111A FAM111B FAM124A FAM131C FAM133B FAM149B1 FAM151B FAM156A FAM161A FAM161B FAM162A FAM167A FAM167B FAM168A FAM171A1 FAM171A2 FAM171B FAM174C FAM177A1 FAM177B FAM184A FAM193B FAM194C FAM199X FAM201A
FAM204A FAM215A FAM216A FAM217B FAM220A FAM221A FAM222A FAM225A FAM225B FAM229B FAM234A FAM234B FAM241A FAM241B FAM32A FAM3C FAM43A FAM47E FAM47E-STBD1 FAM50B FAM53B FAM66B FAM66C FAM66D FAM76A
FAM76B FAM78B FAM89B FAM8A1 FAM91A1 FANCC FANCD2 FANCF FANCI FANCM FANK1 FAR1 FARP1 FARS2 FAS FASN FASTKD4 FAT4 FAU FAXC FBF1 FBLN1 FBXL13 FBXL19-AS1 FBXL6
FBXL8 FBXL9P FBXO11 FBXO16 FBXO17 FBXO22 FBXO24 FBXO32 FBXO33 FBXO34 FBXO38 FBXO4 FBXO41 FBXO42 FBXO43 FBXO48 FBXO6 FBXO7 FBXO9 FBXW5 FCGBP FCHO2 FCHSD2 FCN3 FCRL6
FCSK FDPS FDX1 FDXACB1 FEM1A FEM1B FER FERMT1 FERMT2 FERMT3 FES FFAR1 FFAR3 FGD6 FGF1 FGF18 FGF19 FGF2 FGF7 FGF8 FGF9 FGFBP2 FGFBP3 FGFR1 FGFR4
FGFRL1 FHIP2A FHIT FHOD1 FHOD3 FIBCD1 FIBP FICD FIG4 FIGLA FIMP1 FIS1 FITM2 FJX1 FKBP10 FKBP1A FKBP1A-SDCBP2 FKBP3 FKBP4 FKBP5 FKBP7 FKBP8 FLJ13224 FLJ21408 FLJ25758
FLJ33534 FLJ36777 FLJ42351 FLJ44511 FLJ45513 FLNA FLNB FLOT2 FLRT3 FLT3LG FLVCR1 FLVCR1-DT FLVCR2 FMC1 FMNL3 FMO4 FMOD FNBP1L FNDC1 FNDC3B FNDC5 FNDC8 FNIP1 FNTB FOSB
FOSL2 FOXA1 FOXA2 FOXA3 FOXC1 FOXD2 FOXF1 FOXH1 FOXJ3 FOXM1 FOXN2 FOXO1 FOXQ1 FOXS1 FPGS FRA10AC1 FRAS1 FRG1 FRG1BP FRK FRMD3 FRMD5 FRMD6-AS1 FRS2 FRS3
FSBP FSCB FSCN1 FSCN2 FSD1L FST FSTL4 FTCDNL1 FTSJ1 FTSJ3 FUBP1 FUCA1 FUCA2 FUNDC1 FUT2BP FUT8 FXN FXR1 FXR2 FXYD3 FXYD5 FXYD7 FYB2 FYN FYTTD1
FZD4 FZD5 FZD6 FZD7 FZD8 G3BP1 GAA GAB2 GAB4 GABBR2 GABPB2 GABRA5 GAD1 GADD45B GADD45G GAL3ST3 GAL3ST4 GALK1 GALNS GALNT10 GALNT11 GALNT12 GALNT13 GALNT14 GALNT16
GALNT18 GALNT4 GALT GAMT GAPVD1 GAREM1 GAREM2 GARIN1A GAS1 GAS2L1 GASK1B GATA3 GATA6 GATAD1 GATAD2A GATAD2B GATB GBA1 GBA1LP GBA3 GBX1 GBX2 GCAT GCDH GCFC2
GCG GCH1 GCHFR GCLC GCLM GCN1 GDAP1L1 GDAP2 GDE1 GDF1 GDF15 GDF5 GDF9 GDPD1 GDPD2 GDPD3 GDPD5 GDPGP1 GEM GEMIN4 GEMIN7 GET4 GFER GFI1 GFI1B
GFM1 GFM2 GFOD1 GFUS GGA1 GGA3 GGACT GGH GGNBP1 GGPS1 GGT6 GGT7 GGT8P GGTA1P GH1 GH2 GHITM GHR GHRLOS GIGYF1 GIMAP5 GINM1 GINS4 GIPC3 GIT1
GJA10 GJB3 GJB4 GJB5 GJC1 GJC3 GK5 GKAP1 GLA GLB1 GLB1L2 GLCE GLI1 GLIPR1L1 GLIPR1L2 GLIPR2 GLIS2 GLIS3 GLMN GLOD4 GLOD5 GLP2R GLRA1 GLRA2 GLRX
GLTP GLTPD2 GLUL GMFB GMIP GMPPA GMPR GNA14 GNAI1 GNAS GNAT1 GNPDA1 GNPTAB GOLGA1 GOLIM4 GOLM1 GOLM2 GOLT1A GON7 GORASP1 GORASP2 GOSR1 GOT2 GP1BB GP2
GPAT4 GPATCH2 GPATCH2L GPATCH4 GPBP1L1 GPCPD1 GPD1 GPER1 GPHN GPKOW GPN3 GPR108 GPR137C GPR142 GPR156 GPR158 GPR160 GPR161 GPR173 GPR3 GPR35 GPR37 GPR37L1 GPR39 GPR55
GPR62 GPRASP2 GPRC5A GPRC5B GPRIN1 GPS2 GPSM2 GPX4 GPX8 GRAMD1C GRAMD2B GRB14 GRB2 GREB1 GREB1L GRHL1 GRIA4 GRID2 GRIK2 GRIK4 GRIN2A GRIN2C GRIN2D GRIN3B GRK2
GRK5 GRM8 GRN GRPR GRWD1 GSDMB GSDMD GSE1 GSPT1 GSR GSS GSTA1 GSTA2 GSTA4 GSTO1 GSTP1 GSTZ1 GTF2F1 GTF2F2 GTF2H2C GTF2H2C_2 GTF3A GTPBP10 GTPBP3 GTPBP8
GUCY2EP GUK1 GULP1 GUSBP2 GUSBP4 GUSBP5 GXYLT1 GYG1 GYS1 H1-0 H1-10 H1-10-AS1 H1-2 H19 H2AC13 H2AC20 H2AC21 H2AC25 H2AC7 H2AX H2AZ1 H2AZ2 H2BC13 H2BC21 H2BC26
H2BC7 H3-3A H3-3B H3C10 H3C12 H3C4 H3P6 H4C16 H4C2 H4C3 H4C4 H4C5 H6PD HACD1 HACD2 HACD3 HACE1 HACL1 HADHA HADHB HAO2 HAPLN1 HAPLN2 HAPLN3 HAPSTR1
HARBI1 HAS2 HAS3 HASPIN HAUS6 HAUS7 HAX1 HBEGF HBP1 HBQ1 HCCS HCG25 HCN2 HCN3 HCRT HCRTR1 HDAC10 HDAC11 HDAC3 HDAC5 HDAC7 HDAC9 HDDC3 HDHD5 HDLBP
HEATR1 HEATR3 HEATR5A HEATR6 HEBP1 HEBP2 HECTD1 HECTD2 HECW2 HELQ HELZ HELZ2 HEPACAM HEPACAM2 HERC5 HERC6 HES1 HES3 HES4 HEXD HEXIM2 HEYL HFE HGFAC HGSNAT
HIBADH HIBCH HIC1 HIF1A HIF1AN HIGD2A HIGD2B HINT2 HINT3 HIP1R HIPK2 HIPK3 HIRA HIVEP3 HKDC1 HLA-DRB6 HLA-L HLCS HLX HM13 HMCN1 HMG20A HMGA1 HMGB3P1 HMGCR
HMGCS1 HMGN2 HMGN3 HMGXB3 HMMR HMOX2 HMSD HNF1A-AS1 HNRNPA1L2 HNRNPA2B1 HNRNPA3 HNRNPDL HNRNPF HNRNPH1 HNRNPH2 HNRNPH3 HNRNPK HNRNPL HNRNPLL HNRNPU HNRNPUL1 HOGA1 HOMER3 HOMEZ HOOK2
HOTTIP HOXA10 HOXA10-HOXA9 HOXA11 HOXA11-AS HOXA13 HOXA5 HOXA9 HOXB5 HOXB6 HOXB8 HOXC10 HOXC4 HOXC5 HOXC6 HPCA HPCAL1 HPD HPGD HPS1 HPS6 HPX HR HRAS HRK
HROB HS1BP3 HS3ST1 HS3ST3B1 HSBP1L1 HSCB HSD17B1 HSD17B10 HSD17B11 HSD17B14 HSD17B4 HSD17B6 HSD17B7 HSD3B7 HSD52 HSDL1 HSP90AA1 HSP90AB1 HSPA13 HSPA2 HSPA4L HSPA9 HSPH1 HTR1A HTR1E
HTR3A HTR3B HTR7 HTR7P1 HTRA4 HUNK HYAL2 HYAL3 HYCC1 HYCC2 HYOU1 HYPK IAH1 IARS1 IBA57 ICA1L ICAM1 ICOSLG ID2 IDE IDH1 IDI1 IDS IDUA IER2
IER3 IER3IP1 IFFO1 IFFO2 IFI27L2 IFI35 IFI6 IFIH1 IFITM3 IFNAR1 IFNAR2 IFNB1 IFNG IFNGR2 IFNL2 IFNL3 IFNW1 IFT22 IFT25 IFT27 IFT38 IFT46 IFT74 IGBP1 IGF1R
IGF2 IGF2R IGFBP3 IGFBP5 IGFBP6 IGFLR1 IGSF11 IGSF22 IGSF9 IKBIP IKBKB IKBKE IL12A IL12B IL13RA2 IL15RA IL17C IL17D IL17RB IL19 IL1RAP IL1RAPL1 IL20 IL22RA1 IL27
IL27RA IL36B IL36R IL6 IL6R ILF2 ILK IMMP2L IMMT IMP3 IMP4 INAVA INCENP ING5 INHBE INIP INKA1 INKA2 INO80 INO80D INPP1 INPP4B INPP5D INPP5E INPP5F
INPP5K INSIG2 INSL6 INSR INSRR INSYN2B INTS1 INTS10 INTS14 INTS15 INTS3 INTS7 INTS8 IPO13 IPO7 IPO8 IPO9 IQCC IQCE IQCN IQGAP2 IRAG1-AS1 IRAK1BP1 IRAK2 IRAK4
IREB2 IRF1 IRF2BP2 IRF3 IRF9 IRGM IRGQ IRS1 IRS2 IRX4 IRX6 ISCA2 ISCU ISG20 ISG20L2 ISLR2 ISM1 ISOC1 ISY1 ISY1-RAB43 ITFG2 ITGA1 ITGA10 ITGA2 ITGA3
ITGA6 ITGA8 ITGA9 ITGB2 ITGB3 ITGB4 ITGB8 ITK ITLN1 ITLN2 ITM2B ITM2C ITPK1 ITPKC ITPR2 ITPRID2 ITPRIPL2 IVNS1ABP IWS1 IZUMO4 JADE1 JADE2 JADE3 JAG1 JAG2
JAK2 JDP2 JKAMP JMJD1C JMJD6 JMJD8 JMY JPH1 JPT2 JRK JRKL JUN JUP KANK2 KAT2B KAT5 KAT6B KAT8 KATNB1 KATNBL1 KAZALD1 KBTBD13 KBTBD3 KCNA2 KCNA7
KCNB1 KCNC3 KCND1 KCND2 KCNE1 KCNF1 KCNG3 KCNH1 KCNH4 KCNH8 KCNIP2 KCNJ11 KCNJ18 KCNJ2 KCNJ5-AS1 KCNJ8 KCNK13 KCNK15 KCNK5 KCNK6 KCNN4 KCNQ1DN KCNQ3 KCNS3 KCNT1
KCTD11 KCTD12 KCTD14 KCTD15 KCTD18 KCTD20 KCTD6 KDELR1 KDELR3 KDF1 KDM1B KDM3B KDM5C KDM7A KEL KGD4 KHDC1 KHDRBS3 KHK KHSRP KIAA0040 KIAA0513 KIAA1143 KIAA1191 KIAA1328
KIAA1549 KIAA1549L KIAA1671 KIF13A KIF14 KIF15 KIF1B KIF20A KIF20B KIF21A KIF22 KIF26A KIF26B KIF27 KIF3A KIF5A KIF5B KIF9 KIFAP3 KIFBP KIFC2 KIRREL1 KISS1R KIT KITLG
KIZ KLC2 KLC3 KLF10 KLF14 KLF16 KLF2 KLF5 KLF8 KLHDC10 KLHDC2 KLHDC8B KLHDC9 KLHL12 KLHL18 KLHL22 KLHL30 KLHL35 KLHL42 KLHL7 KLHL8 KLHL9 KLK10 KLK6 KLK8
KLKP1 KLRC4 KLRC4-KLRK1 KMO KMT2D KMT2E KMT5B KMT5C KNL1 KPNA4 KPNA6 KPTN KRABD5 KREMEN2 KRI1 KRIT1 KRR1 KRT18 KRT20 KRT82 KRT83 KRT8P41 KRTAP10-4 KRTAP5-10 KRTAP5-5
KRTAP5-8 KRTAP7-1 KRTCAP2 KRTCAP3 L2HGDH L3HYPDH L3MBTL1 LACTB LACTB2 LAMA3 LAMA5 LAMB2 LAMC1 LAMC2 LAMC3 LAMTOR1 LAMTOR2 LANCL2 LANCL3 LAPTM4B LARGE2 LARP1B LARP7 LASP1 LATS2
LBX2 LCAT LCE1F LCE3A LCN10 LCN2 LCN8 LCOR LCTL LDAF1 LDB1 LDHB LDHC LDLRAD4 LEMD1 LENEP LENG1 LENG9 LEO1 LETM1 LETM2 LETMD1 LGALS1 LGALS3BP LGALS8-AS1
LGALSL LGI4 LGR6 LHB LHFPL6 LHFPL7 LHPP LHX2 LHX4 LIAS LIG3 LIG4 LIMA1 LIMCH1 LIMD1 LIMK2 LIN54 LIN7B LIN9 LINC00160 LINC00207 LINC00226 LINC00229 LINC00240 LINC00254
LINC00273 LINC00323 LINC00324 LINC00339 LINC00460 LINC00466 LINC00475 LINC00482 LINC00486 LINC00518 LINC00574 LINC00612 LINC01011 LINC01465 LINC01588 LINC01599 LINC01600 LINC01621 LINC01963 LINC02210 LINC02389 LINC02716 LINC02870 LINC02875 LINC02908
LINC03033 LINC03040 LINGO1 LIPT1 LIX1 LKAAEAR1 LLGL2 LMBR1 LMBR1L LMBRD1 LMCD1 LMO1 LMOD1 LMOD3 LMTK2 LNPEP LNX2 LOC100128076 LOC100128164 LOC100128239 LOC100128531 LOC100128993 LOC100129361 LOC100130093 LOC100130417
LOC100130691 LOC100130950 LOC100130987 LOC100131655 LOC100132111 LOC100132352 LOC100132356 LOC100133091 LOC100133286 LOC100133461 LOC100190940 LOC100192426 LOC100268168 LOC100287042 LOC100288069 LOC100288181 LOC100288748 LOC100289561 LOC100499194 LOC100505478 LOC100505549 LOC100505622 LOC100505658 LOC100505666 LOC100505795
LOC100505978 LOC100506368 LOC100506474 LOC100506746 LOC100507140 LOC100507194 LOC100507250 LOC100507373 LOC100507501 LOC100507557 LOC100507577 LOC100507600 LOC100630918 LOC100630923 LOC100652770 LOC113230 LOC145783 LOC148413 LOC150776 LOC150935 LOC153684 LOC154449 LOC154761 LOC155060 LOC253044
LOC256880 LOC283194 LOC283335 LOC283731 LOC284009 LOC284080 LOC284294 LOC284632 LOC284648 LOC284837 LOC284865 LOC284950 LOC285626 LOC285847 LOC286190 LOC339593 LOC344967 LOC389765 LOC439994 LOC440028 LOC440117 LOC440600 LOC440700 LOC63930 LOC642236
LOC642852 LOC643923 LOC644838 LOC645513 LOC646938 LOC648691 LOC648987 LOC653486 LOC727710 LOC727896 LOC728084 LOC728743 LOC729609 LOC729966 LOC729970 LOC730101 LOC730102 LOC730668 LOC81691 LOC90784 LOC91450 LOC93432 LOC93622 LOH12CR2 LONP1
LONRF1 LOX LOXHD1 LOXL1 LPA LPAR1 LPAR2 LPAR3 LPCAT3 LPCAT4 LPGAT1 LPIN1 LPIN3 LPP LPP-AS2 LPXN LRAT LRCH1 LRCH4 LRFN2 LRFN3 LRIF1 LRIG1 LRIG2 LRIG3
LRP1 LRP10 LRP11 LRP4 LRP5L LRRC1 LRRC10B LRRC14 LRRC20 LRRC26 LRRC3 LRRC32 LRRC34 LRRC37A3 LRRC3C LRRC41 LRRC42 LRRC46 LRRC49 LRRC4C LRRC58 LRRC59 LRRC61 LRRC66 LRRC71
LRRC75A LRRFIP2 LRRK1 LRRN3 LRRN4 LRRTM3 LRWD1 LSG1 LSM11 LSM14A LSM4 LSM6 LSMEM1 LSR LSS LTB4R2 LTBP1 LTBP2 LTBP4 LUC7L2 LURAP1L LXN LY6K LYL1 LYN
LYPD6 LYPD6B LYPLA2 LYPLAL1 LYRM2 LYRM4 LYRM9 LYSET LYSMD3 LYST LZIC LZTR1 LZTS2 M1AP M6PR MAB21L3 MACC1 MACF1 MACROD2 MACROH2A2 MAD2L1 MADCAM1 MADD MAF MAFA
MAFB MAFG MAFG-AS1 MAGEA8 MAGEB2 MAGED1 MAGED2 MAGEL2 MAGI1 MAGI3 MAGIX MAIP1 MALL MAML2 MAML3 MAN1A1 MAN1C1 MAN2A1 MAN2A2 MAN2B2 MAN2C1 MANEAL MANF MAOA MAP1LC3C
MAP2 MAP2K1 MAP2K7 MAP3K10 MAP3K12 MAP3K15 MAP3K20 MAP3K4 MAP3K5 MAP3K6 MAP4K2 MAP4K4 MAP4K5 MAP6D1 MAP7 MAPK1 MAPK11 MAPK13 MAPK14 MAPK1IP1L MAPK3 MAPK8IP3 MAPK9 MAPKAPK3 MAPKBP1
MAPRE1 MAPT MARCHF2 MARCHF3 MARCHF5 MARCHF7 MARCHF9 MARCKS MARCKSL1 MARF1 MARK1 MARK2 MARK2P9 MARK3 MARS2 MARVELD1 MARVELD2 MARVELD3 MAST1 MASTL MAT1A MAT2A MAT2B MATCAP1 MATN1
MATN2 MATN4 MAU2 MAX MAZ MB MB21D2 MBD1 MBD2 MBD3 MBD5 MBLAC2 MBNL1 MBNL2 MBOAT1 MBOAT4 MBOAT7 MBTPS1 MBTPS2 MC1R MC3R MC5R MCAM MCCC1 MCF2L
MCF2L-AS1 MCFD2 MCIDAS MCL1 MCM10 MCM3 MCM3AP MCM3AP-AS1 MCM5 MCM9 MCTP1 MCTS2 MDC1 MDGA1 MDH2 MDM2 MDN1 MDP1 MEAF6 MEAK7 MECOM MECR MED11 MED12L MED13
MED13L MED14 MED17 MED20 MED23 MED25 MED31 MED4 MEF2D MEGF11 MEGF8 MELTF MELTF-AS1 MEPCE MEPE MERTK MESP1 MESP2 MEST MET METAP1 METRN METTL17 METTL21A METTL23
METTL25 METTL25B METTL2A METTL2B METTL5 METTL6 METTL8 MEX3B MEX3C MFF MFGE8 MFHAS1 MFNG MFSD12 MFSD8 MGA MGARP MGAT2 MGAT4A MGAT4B MGAT5B MGC12916 MGC16025 MGC16275 MGC72080
MGLL MGRN1 MICAL1 MICAL2 MICAL3 MIDEAS MIDN MIEN1 MIER1 MIF MIF4GD MINDY1 MINDY2 MINPP1 MIPEP MIR100HG MIR101-1 MIR101-2 MIR1181 MIR1224 MIR1225 MIR1226 MIR1237 MIR1238 MIR124-3
MIR1243 MIR1245A MIR1245B MIR1247 MIR1252 MIR125B1 MIR126 MIR1260B MIR1281 MIR129-1 MIR1293 MIR1306 MIR130A MIR1322 MIR1324 MIR1343 MIR135B MIR138-1 MIR141 MIR142 MIR143 MIR145 MIR148B MIR153-1 MIR1538
MIR17 MIR17HG MIR181C MIR184 MIR18A MIR1908 MIR191 MIR1915 MIR1915HG MIR193A MIR196B MIR197 MIR19A MIR200C MIR202 MIR203A MIR203B MIR20A MIR2116 MIR22 MIR2277 MIR23A MIR23AHG MIR24-1 MIR24-2
